complete androgen insensitivity syndrome
Rattus norvegicus, Rat Genome Database disease ontology annotations

An androgen insensitivity syndrome that is characterized by complete androgen insensitivity as the body cannot use androgens at all, having the external sex characteristics of females but no uterus.

Identifier: DOID:0080775
Synonyms: complete androgen-insensitivity syndromes
Parent terms: is a androgen insensitivity syndrome
Evidence codes: ISO sequence orthology

Genes annotated directly (1):
- Ar (androgen receptor): ISO from ClinVar PMID:25741868
